# EVX2 (even-skipped homeobox 2)

Organism: Homo sapiens
Source: ChEA3 tissue library, colon
Content: genes co-expressed with the factor in samples of this tissue

Co-expressed genes (300):
HOXD13, RHOT1P1, HOXD11, RP11-248E9.7, RP11-3M1.3, MTCYBP28, AC115115.4, PIGUP1, INSL5, AC011295.1, GOLGA2P3Y, HMGB1P17, RP11-119F19.4, TMA16P2, RP11-113D6.9, AMD1P2, CTB-60B18.17, TNP2, RP1-281H8.3, MRPL45P1, PPP2R2DP1, RP11-14N4.1, HOXB13, GLDN, RP11-447L10.1,
ENTR1P2, HOXD10, ELK2AP, WDR82P1, RP11-255B23.1, AZGP1P2, FRG2KP, LCN2, FSHB, BPIFA1, GS1-304P7.2, AC010492.2, TOMM20P1, SPRR1B, CHCHD3, RP11-151G12.2, AC009065.1, HNRNPA1P21, AC019206.1, CPB1, PTBP1P, TREHP1, FGF21, POMP, NPM1P24,
CTD-2410N18.5, RP11-190A12.7, RP11-341D18.5, TAAR6, THAP12P3, AC073150.6, PCP4, CICP24, EIF5AP4, SCEL, NFE2L3P1, AC068522.4, PRB2, RPL22P18, CYP51A1P2, WFDC12, PMM2P1, TPM3, CBX3P9, KRTAP10-2, EXOSC3, BHLHE41, RP11-677N16.1, KRT86, EIF4A2P2,
ACTN4, TXN, KIF4B, BRAFP1, CDK8, RP11-54D18.4, RPL13AP17, CTTN, SYNGR4, KRTAP5-1, RP11-446E24.4, RP11-91P24.1, ZNF607, SAMD12, CTD-2583A14.10, HOXA10-HOXA9, RP5-867C24.1, SPINK5, SFT2D1, RPS26, C11orf98, TTC17, HNRNPA3P3, VPS29, DNAAF19,
B3GNT7, UCN3, HMGB1P16, LIN7C, CAB39L, ATP6V1B1, GNGT1, ECRG4, DMAC1, RP11-579D7.8, RP5-837I24.1, CH17-8C20.4, RHBDL2, CLCA3P, CTD-2587H24.4, DNAJC19, OSBPL2, PAPPA2, CD63, ZNG1F, SPON1, CTD-2200P10.1, KRT18P62, CHCHD6, TPT1P13,
ST6GAL2, CTB-50L17.14, AKAP7, RP13-279N23.2, TATDN1, ISG15, RLN1, C19orf33, RP11-439A17.5, RP11-529F4.1, H4C5, MRPL36, NELFCD, NMUR2, SLC45A3, ARL3, DNAJC24, PDZK1IP1, SETSIP, RNF183, UBE2L4, SPOP, ATP5IF1, PI3, GCFC2,
METTL24, CHLSN, MIX23, HSD17B7P2, GCG, ST6GALNAC6, HNRNPA1P61, POLR2K, DGKZP1, XDH, MTHFD1, LSM6, RP4-595K12.1, PDCD10, SRP14, RP11-474G23.1, PAX4, RPS7P8, GTPBP8, COX20, RABGAP1, ANAPC10, RP1-34B20.21, REREP2Y, TSG101,
MRFAP1L1, RLN2, SPAG16, MRPL46, UBE2V2, RP11-156P1.2, PLEKHB1, TCHH, SF3A3P1, HTATIP2, SARNP, PPP1R12B, ANXA4, RAD51B, OTUB1, SLIRP, RP11-475E11.9, RPL4P2, NUP62CL, INSM1, CCDC33, MTRNR2L5, HDAC2, PYY, ASPHD1,
GOLPH3, CALML4, XRCC6P2, MICOS10, LDHAP1, PHB1, ZNF786, IL36RN, RP11-462D18.2, FBXL22, ERHP1, HNRNPA1P32, ENY2, EPHA7, CTC-487M23.8, ATP5PF, IFT140, JSRP1, CLDN8, PIBF1, SNX5P1, CDC26, AC007906.1, RP11-277P12.6, LRG1,
EIF3B, CFAP20DC, LACTB, GDF9, PSMA4, EMC2, ST13P11, GAR1, AADACP1, GTF2E1, SEMA3C, HIKESHI, KIAA0408, PSORS1C1, TRBV5-6, FOXA2, SYT8, SSH3, RASSF10, ARL14EP, UBE2L3, AC004076.9, RP11-1134I14.2, ASB5, SPRR1A,
ACTR3C, FMOD, PFDN4, ABHD13, PDCD6, RP11-178D12.2, SCN7A, TMEM187, KIF9, NUP62, TRMT2B, PRB1, USP17L7, MRPL40, MRPL33, SCFD1, AP000304.12, C10orf95, SHLD3, CIR1P2, ZNF547, FPGT, RSPO2, ERLN, SLC38A11,
DNAJC12, AC005307.3, COX6C, MAMDC2, SSBP1, MRPL44, MAGOHB, ATP6V1G1, PTRH2, PPP1R12BP2, PHOSPHO2, NT5DC3, AP000662.9, OSGEPL1, XPA, VSTM5, STX18, UNC5CL, TLK1P1, ETFB, NOL11, ACTL6A, CCNT2, C8orf44-SGK3, TMBIM1
